MED28
Homo sapiens, miEAA, miRTarBase mature

microRNAs (198):
hsa-miR-19b-3p, hsa-miR-4802-5p, hsa-miR-8082, hsa-miR-8085, hsa-miR-550a-3-5p, hsa-miR-524-5p, hsa-miR-3941, hsa-miR-6849-3p, hsa-miR-7977, hsa-miR-6760-5p, hsa-miR-5011-5p, hsa-miR-30b-3p, hsa-miR-7106-5p, hsa-miR-508-5p, hsa-miR-4524a-3p, hsa-miR-6852-5p, hsa-miR-6134, hsa-miR-6883-5p, hsa-miR-6791-3p, hsa-miR-4675, hsa-miR-3174, hsa-miR-542-3p, hsa-miR-498-5p, hsa-miR-5571-5p, hsa-miR-129-1-3p,
hsa-miR-1343-3p, hsa-miR-4439, hsa-miR-3136-5p, hsa-miR-7113-5p, hsa-miR-3620-5p, hsa-miR-362-3p, hsa-let-7b-5p, hsa-miR-762, hsa-miR-450a-1-3p, hsa-miR-4492, hsa-miR-1298-3p, hsa-miR-6133, hsa-miR-939-3p, hsa-miR-4647, hsa-miR-6835-3p, hsa-miR-6754-5p, hsa-miR-153-3p, hsa-miR-6127, hsa-miR-6857-3p, hsa-miR-6720-5p, hsa-miR-5001-5p, hsa-miR-6807-5p, hsa-miR-4498, hsa-miR-506-3p, hsa-miR-134-5p,
hsa-miR-589-5p, hsa-miR-4797-3p, hsa-miR-4733-3p, hsa-miR-3689c, hsa-miR-486-3p, hsa-miR-4480, hsa-miR-603, hsa-miR-7703, hsa-miR-6727-3p, hsa-miR-30d-5p, hsa-miR-4728-5p, hsa-miR-6514-3p, hsa-miR-4266, hsa-miR-1587, hsa-miR-448, hsa-miR-3176, hsa-miR-5189-5p, hsa-miR-4279, hsa-miR-6889-3p, hsa-miR-373-3p, hsa-miR-6793-3p, hsa-miR-3606-5p, hsa-miR-6512-3p, hsa-miR-6785-5p, hsa-miR-4510,
hsa-miR-4455, hsa-miR-6736-5p, hsa-miR-1271-3p, hsa-miR-4656, hsa-miR-1914-5p, hsa-miR-5787, hsa-miR-7109-3p, hsa-miR-214-5p, hsa-miR-4441, hsa-miR-4695-5p, hsa-miR-6769b-5p, hsa-miR-3118, hsa-miR-24-3p, hsa-miR-609, hsa-miR-6130, hsa-miR-660-3p, hsa-miR-3689b-3p, hsa-miR-6072, hsa-miR-8485, hsa-miR-6772-5p, hsa-miR-329-3p, hsa-miR-4270, hsa-miR-550a-5p, hsa-miR-4722-3p, hsa-miR-124-3p,
hsa-miR-1277-5p, hsa-miR-564, hsa-miR-6734-5p, hsa-miR-4724-5p, hsa-miR-3689d, hsa-miR-6769a-5p, hsa-miR-1976, hsa-miR-5194, hsa-miR-4643, hsa-miR-30c-1-3p, hsa-miR-887-5p, hsa-miR-6860, hsa-miR-4662b, hsa-miR-4741, hsa-miR-302f, hsa-miR-1273h-5p, hsa-miR-1236-5p, hsa-miR-7114-3p, hsa-miR-6891-3p, hsa-miR-6799-5p, hsa-miR-3913-5p, hsa-miR-4522, hsa-miR-4701-3p, hsa-miR-6811-3p, hsa-miR-6513-5p,
hsa-miR-668-3p, hsa-miR-4688, hsa-miR-661, hsa-miR-3187-5p, hsa-miR-4426, hsa-miR-1180-5p, hsa-miR-330-3p, hsa-miR-5190, hsa-miR-6773-3p, hsa-miR-6855-3p, hsa-miR-744-5p, hsa-miR-6829-5p, hsa-miR-6878-5p, hsa-miR-4508, hsa-miR-216a-5p, hsa-miR-383-3p, hsa-miR-766-3p, hsa-miR-575, hsa-miR-129-2-3p, hsa-miR-1306-5p, hsa-miR-6753-5p, hsa-miR-6129, hsa-miR-3922-3p, hsa-miR-1285-3p, hsa-miR-6743-5p,
hsa-miR-3126-3p, hsa-miR-6847-3p, hsa-miR-6747-3p, hsa-miR-6780a-5p, hsa-miR-4750-3p, hsa-miR-6861-5p, hsa-miR-6873-5p, hsa-miR-1914-3p, hsa-miR-4676-5p, hsa-miR-6779-5p, hsa-miR-6829-3p, hsa-miR-6851-5p, hsa-miR-550b-2-5p, hsa-miR-3122, hsa-miR-6731-5p, hsa-miR-921, hsa-miR-6788-5p, hsa-miR-520d-5p, hsa-miR-23b-5p, hsa-miR-149-3p, hsa-miR-4284, hsa-miR-30c-2-3p, hsa-miR-570-3p, hsa-miR-6738-5p, hsa-miR-4789-5p,
hsa-miR-6742-3p, hsa-miR-6783-3p, hsa-miR-612, hsa-miR-4486, hsa-miR-1910-5p, hsa-miR-23a-5p, hsa-miR-4513, hsa-miR-3689a-3p, hsa-miR-6776-5p, hsa-miR-4789-3p, hsa-miR-4264, hsa-miR-4765, hsa-miR-4505, hsa-miR-423-5p, hsa-miR-466, hsa-miR-4779, hsa-miR-3116, hsa-miR-4534, hsa-miR-1262, hsa-miR-660-5p, hsa-miR-3184-5p, hsa-miR-3178, hsa-miR-216b-5p
